# cellular response to decreased oxygen levels (GO:0036294)

Organism: Rattus norvegicus
Source: miEAA, GO Annotations indirect mature

microRNAs (9):
- rno-miR-132-3p
- rno-miR-144-3p
- rno-miR-21-3p
- rno-miR-21-5p
- rno-miR-212-3p
- rno-miR-216a-5p
- rno-miR-26a-5p
- rno-miR-26b-5p
- rno-miR-351-5p
